N4BP2L2
Homo sapiens, miEAA, NPInter mature

microRNAs (55):
hsa-miR-501-3p hsa-miR-4295 hsa-miR-1266-5p hsa-miR-3065-3p hsa-miR-510-5p hsa-miR-340-3p hsa-miR-3155a hsa-miR-20b-3p hsa-miR-764 hsa-miR-454-3p hsa-miR-452-3p hsa-miR-519b-3p hsa-miR-455-3p hsa-miR-374a-3p hsa-miR-301b-3p hsa-miR-3137 hsa-miR-508-3p hsa-miR-7-1-3p hsa-miR-587 hsa-miR-548g-3p hsa-miR-484 hsa-miR-3121-3p hsa-miR-130b-3p hsa-miR-548e-3p hsa-miR-526b-3p
hsa-miR-4282 hsa-miR-1183 hsa-miR-301a-3p hsa-miR-3127-5p hsa-miR-26b-3p hsa-miR-4284 hsa-miR-7-2-3p hsa-miR-554 hsa-miR-1261 hsa-miR-3163 hsa-miR-187-3p hsa-miR-302a-3p hsa-miR-606 hsa-miR-130a-3p hsa-miR-10a-3p hsa-miR-26a-1-3p hsa-miR-577 hsa-miR-124-3p hsa-miR-20a-3p hsa-miR-519d-3p hsa-miR-2115-3p hsa-miR-4316 hsa-miR-93-3p hsa-miR-106a-3p hsa-miR-17-3p
hsa-miR-633 hsa-miR-106b-3p hsa-miR-519a-3p hsa-miR-4314 hsa-miR-519c-3p
